Organism: Homo sapiens
Source: Harmonizome dataset HuGE Navigator Gene-Phenotype Associations
Set type: phenotype
Association: gene-phenotype associations by automated GWAS curation
Measurement: genetic association by text-mining

Genes (23):
- TNFSF4 (TNF superfamily member 4)
- GSTP1 (glutathione S-transferase pi 1)
- MBL2 (mannose binding lectin 2)
- MECP2 (methyl-CpG binding protein 2)
- IL21 (interleukin 21)
- IL10 (interleukin 10)
- PTPN22 (protein tyrosine phosphatase non-receptor type 22)
- STAT4 (signal transducer and activator of transcription 4)
- FCGR2A (Fc gamma receptor IIa)
- CYP2C8 (cytochrome P450 family 2 subfamily C member 8)
- CFB (complement factor B)
- BLK (BLK proto-oncogene, Src family tyrosine kinase)
- IRAK1 (interleukin 1 receptor associated kinase 1)
- HLA-DRB1 (major histocompatibility complex, class II, DR beta 1)
- CYP2D6 (cytochrome P450 family 2 subfamily D member 6 (gene/pseudogene))
- PHRF1 (PHD and ring finger domains 1)
- MSH5 (mutS homolog 5)
- TNF (tumor necrosis factor)
- PXK (PX domain containing serine/threonine kinase like)
- BANK1 (B cell scaffold protein with ankyrin repeats 1)
- CTLA4 (cytotoxic T-lymphocyte associated protein 4)
- ITGAM (integrin subunit alpha M)
- PDCD1 (programmed cell death 1)

Gene set: Lupus Erythematosus, Discoid
